Organism: Homo sapiens
Source: Alliance of Genome Resources disease annotations
Evidence codes: IAGP association of genotype and phenotype

Associated genes (1):
- TEX11 (testis expressed 11): implicated, IAGP

Disease: X-linked spermatogenic failure 2
A spermatogenic failure that is characterized by meiotic arrest of spermatocytes and mixed testicular atrophy that has material basis in X-linked inheritance of mutation in the TEX11 gene on chromosome Xq13.
Identifier: DOID:0070185
Synonyms: male infertility from defect in meiosis; SPGFX2; TEX11-RELATED CONDITION
Parent terms: is a X-linked recessive disease; is a spermatogenic failure; is a azoospermia
